Organism: Homo sapiens
Source: Alliance of Genome Resources disease annotations
Evidence codes: IAGP association of genotype and phenotype; IEA electronic annotation

Associated genes (2):
- VHL (von Hippel-Lindau tumor suppressor): implicated via orthology, IEA based on Vhl (Mmu), vhl (Dre) | implicated, IAGP
- VHLL (VHL like): implicated via orthology, IEA based on vhl (Dre)

Disease: familial erythrocytosis 2
A primary polycythemia that has material basis in homozygous or compound heterozygous mutation in the VHL gene (608537) on chromosome 3p25.
Identifier: DOID:0060474
Synonyms: autosomal recessive benign erythrocytosis; Chuvash erythromatosis; Chuvash polycythemia; Chuvash type polycythemia; ECYT2; familial erythrocytosis 2, autosomal recessive
Parent terms: is a autosomal recessive disease; is a primary polycythemia
